Disease: Obstructive Hydrocephalus
Species: Homo sapiens
Database: DisGeNET, all sources
UMLS: C0549423
Class: Disease or Syndrome

Score 0.3 or more (7):
CCND2 THAS SIN3A HYDIN IFT122 CCDC88C CRPPA

Score 0.1 to 0.3 (2):
- MYO9A (myosin IXA)
- MAGEL2 (MAGE family member L2)

Score below 0.1, mostly text-mined (9):
- CSF2 (colony stimulating factor 2)
- LAMC2 (laminin subunit gamma 2)
- AQP1 (aquaporin 1 (Colton blood group))
- AQP4 (aquaporin 4)
- RND3 (Rho family GTPase 3)
- EPO (erythropoietin)
- PRL (prolactin)
- UBE2D1 (ubiquitin conjugating enzyme E2 D1)
- SNORD118 (small nucleolar RNA, C/D box 118)
